mitotic cell cycle phase transition
Dictyostelium discoideum, Gene Ontology annotations

The cell cycle process by which a cell commits to entering the next mitotic cell cycle phase.

Identifier: GO:0044772
Parent terms: is a cell cycle phase transition; is a mitotic cell cycle process
Child terms with annotated genes: G1/S transition of mitotic cell cycle (7); G2/M transition of mitotic cell cycle (4); metaphase/anaphase transition of mitotic cell cycle (3)
Aspect: biological process
Evidence codes: IBA biological aspect of ancestor

Genes annotated directly (1):
- cks1 (cyclin-dependent kinases regulatory subunit): involved in, IBA

Further genes annotated to more specific terms (14):
anapc1 anapc2 anapc3 cdc25 cdk1 cdk8 culA cycA cycB cycD DDB_G0277165 DDB_G0287381 nek2 ppp6C
